# regulation of RNA splicing

Organism: Dictyostelium discoideum
Source: Gene Ontology annotations
Aspect: biological process
Evidence codes: IBA biological aspect of ancestor; ISS sequence or structural similarity

Any process that modulates the frequency, rate or extent of RNA splicing, the process of removing sections of the primary RNA transcript to remove sequences not present in the mature form of the RNA and joining the remaining sections to form the mature form of the RNA.

Genes annotated directly (1):
- snrp70 (U1 small nuclear ribonucleoprotein 70 kDa protein): involved in, ISS

Genes annotated directly: involved in, IBA (4):
clkA DDB_G0275365 DDB_G0278105 DDB_G0284321

Further genes annotated to more specific terms (5):
cwc2 DDB_G0270128 DDB_G0292766 DDB_G0293924 srrm1

Identifier: GO:0043484
Parent terms: is a regulation of gene expression; is a regulation of primary metabolic process
Regulates: regulates RNA splicing
Child terms with annotated genes: positive regulation of RNA splicing (1); regulation of mRNA splicing, via spliceosome (4)
